Organism: Homo sapiens
Source: miEAA, GO Annotations indirect mature

microRNAs (20):
hsa-miR-1273h-5p hsa-miR-149-3p hsa-miR-30b-3p hsa-miR-335-5p hsa-miR-3689a-3p hsa-miR-3689b-3p hsa-miR-3689c hsa-miR-4323 hsa-miR-4690-3p hsa-miR-4728-5p hsa-miR-4751 hsa-miR-5685 hsa-miR-5699-5p hsa-miR-6779-5p hsa-miR-6780a-5p hsa-miR-6785-5p hsa-miR-6799-5p hsa-miR-6883-5p hsa-miR-7106-5p hsa-miR-7154-3p

microRNA set: vitamin E metabolic process (GO:0042360)
